GO term: neurotransmitter receptor transport, endosome to postsynaptic membrane
Species: Danio rerio
Database: Gene Ontology annotations
Description: The directed movement of neurotransmitter receptor from the postsynaptic endosome to the postsynaptic membrane in transport vesicles.
Identifier: GO:0098887
Parent terms: is a neurotransmitter receptor transport to postsynaptic membrane; is a neurotransmitter receptor transport, endosome to plasma membrane
Aspect: biological process
Evidence codes: IBA biological aspect of ancestor

Genes annotated directly: involved in, IBA (5):
scrib, rab11a, erbin, lrrc7, grip1
